# LY-3023414

Organism: Homo sapiens
Source: Probes & Drugs

Targets (5):
- PIK3CG (phosphatidylinositol-4,5-bisphosphate 3-kinase catalytic subunit gamma): inhibitor; biochemical pActivity 7.62
- PIK3CD (phosphatidylinositol-4,5-bisphosphate 3-kinase catalytic subunit delta): inhibitor; biochemical pActivity 7.42
- PIK3CB (phosphatidylinositol-4,5-bisphosphate 3-kinase catalytic subunit beta): inhibitor; biochemical pActivity 7.11
- PIK3CA (phosphatidylinositol-4,5-bisphosphate 3-kinase catalytic subunit alpha): inhibitor, modulator; biochemical pActivity 8.21
- MTOR (mechanistic target of rapamycin kinase): inhibitor, modulator; biochemical pActivity 6.78; drug target
